# phosphatidylcholine binding

Organism: Mus musculus
Source: Gene Ontology annotations
Aspect: molecular function
Evidence codes: IBA biological aspect of ancestor; IDA direct assay; IEA electronic annotation; ISO sequence orthology; ISS sequence or structural similarity

Binding to a phosphatidylcholine, a glycophospholipid in which a phosphatidyl group is esterified to the hydroxyl group of choline.

Genes annotated directly (16):
- Aldob (aldolase B, fructose-bisphosphate): enables, ISO
- Esyt2 (extended synaptotagmin-like protein 2): enables, ISS; IBA; ISO
- Gpr119 (G-protein coupled receptor 119): enables, IDA PMID:15607732; IEA; IBA
- Gpr12 (G-protein coupled receptor 12): enables, IDA PMID:12574419
- Ighm (immunoglobulin heavy constant mu): contributes to, ISO
- Jchain (immunoglobulin joining chain): contributes to, IEA; ISO
- Nf1 (neurofibromin 1): enables, ISS; ISO
- Pctp (phosphatidylcholine transfer protein): enables, ISS; IBA; ISO
- Pcyt1a (phosphate cytidylyltransferase 1, choline, alpha isoform): enables, IBA; ISO; IEA
- Pitpna (phosphatidylinositol transfer protein, alpha): enables, IDA PMID:8049244; IBA; ISO; IEA
- Pitpnb (phosphatidylinositol transfer protein, beta): enables, IBA; ISO
- Pitpnm1 (phosphatidylinositol transfer protein, membrane-associated 1): enables, IBA; IEA; ISO
- Rpe65 (retinal pigment epithelium 65): enables, ISS
- Scarb2 (scavenger receptor class B, member 2): enables, IDA PMID:29199275
- Serpina5 (serine (or cysteine) peptidase inhibitor, clade A, member 5): enables, ISS; IEA; ISO
- Vdac2 (voltage-dependent anion channel 2): enables, ISS; ISO

Genes annotated directly: enables, IEA; ISO (9):
- Chmp2a (charged multivesicular body protein 2A)
- Abca1 (ATP-binding cassette, sub-family A member 1)
- Apoa2 (apolipoprotein A-II)
- Rasgrp1 (RAS guanyl releasing protein 1)
- Apoa5 (apolipoprotein A-V)
- Vdac1 (voltage-dependent anion channel 1)
- Apoa4 (apolipoprotein A-IV)
- Chmp3 (charged multivesicular body protein 3)
- Pltp (phospholipid transfer protein)

Genes annotated directly: enables, IBA (4):
Esyt1 Esyt3 Pcyt1b Pitpnm2

Shown not to apply (1):
- Rs1 (retinoschisis (X-linked, juvenile) 1 (human)): enables, IDA PMID:17325137

Identifier: GO:0031210
Parent terms: is a phospholipid binding; is a cation binding; is a quaternary ammonium group binding
